# PMC3158866__F1

Organism: Homo sapiens
Source: Harmonizome dataset PFOCR Pathway Figure Associations 2023
Set type: pathway

Toll-like receptor signaling pathway (Pathway Figure Optical Character Recognition, )

Genes (15):
- HMGB1 (high mobility group box 1)
- IRAK4 (interleukin 1 receptor associated kinase 4)
- IRF3 (interferon regulatory factor 3)
- IRF7 (interferon regulatory factor 7)
- MYD88 (MYD88 innate immune signal transduction adaptor)
- TIRAP (TIR domain containing adaptor protein)
- TLR1 (toll like receptor 1)
- TLR2 (toll like receptor 2)
- TLR3 (toll like receptor 3)
- TLR4 (toll like receptor 4)
- TLR5 (toll like receptor 5)
- TLR6 (toll like receptor 6)
- TLR9 (toll like receptor 9)
- TRAF3 (TNF receptor associated factor 3)
- TRAF6 (TNF receptor associated factor 6)

Study: PMC3158866
Link: https://pfocr.wikipathways.org/figures/PMC3158866__F1.html
